Organism: Homo sapiens
Source: Enrichr library Rummagene kinases
Set type: gene sets mined from supplementary tables of open-access papers
Resource: https://rummagene.com/

Genes (19):
NCK1 CAMK4 EGFR DAPP1 HSP90B1 CDKN1B ACTR3 VAV3 FASLG SLA NGF LCK HSP90B2P FGF22 PITX2 PAK4 SFN HRAS ARHGDIA

Set: PMC7472860-mmc1.xlsx-Table B-PI3K-AKT Combined AKT1
Study: PMC7472860
